Organism: Homo sapiens
Source: Harmonizome dataset GO Biological Process Annotations 2023
Set type: biological process
Association: gene-biological process associations from curated gene annotations
Measurement: association by literature curation

Genes (83):
- AKR1B1 (aldo-keto reductase family 1 member B)
- AMH (anti-Mullerian hormone)
- ANG (angiogenin)
- ANKLE2 (ankyrin repeat and LEM domain containing 2)
- APP (amyloid beta precursor protein)
- ATG14 (autophagy related 14)
- BARD1 (BRCA1 associated RING domain 1)
- BCL10 (BCL10 immune signaling adaptor)
- BMP4 (bone morphogenetic protein 4)
- BMP7 (bone morphogenetic protein 7)
- BTBD10 (BTB domain containing 10)
- CADM4 (cell adhesion molecule 4)
- CCDC88A (coiled-coil and HOOK domain protein 88A)
- CCDC88C (coiled-coil and HOOK domain protein 88C)
- CCL5 (C-C motif chemokine ligand 5)
- CD24 (CD24 molecule)
- CDH5 (cadherin 5)
- CDKN1A (cyclin dependent kinase inhibitor 1A)
- CDKN1B (cyclin dependent kinase inhibitor 1B)
- CDKN1C (cyclin dependent kinase inhibitor 1C)
- CDKN2A (cyclin dependent kinase inhibitor 2A)
- CDKN2B (cyclin dependent kinase inhibitor 2B)
- CDKN2C (cyclin dependent kinase inhibitor 2C)
- CDKN2D (cyclin dependent kinase inhibitor 2D)
- CORO1C (coronin 1C)
- DHX34 (DExH-box helicase 34)
- DSCAM (DS cell adhesion molecule)
- DYNLL1 (dynein light chain LC8-type 1)
- EGF (epidermal growth factor)
- EGFR (epidermal growth factor receptor)
- EMP2 (epithelial membrane protein 2)
- EREG (epiregulin)
- FER (FER tyrosine kinase)
- FLCN (folliculin)
- FN1 (fibronectin 1)
- FNIP1 (folliculin interacting protein 1)
- FNIP2 (folliculin interacting protein 2)
- FZD7 (frizzled class receptor 7)
- GLMN (glomulin)
- GRM5 (glutamate metabotropic receptor 5)
- HSPB1 (heat shock protein family B (small) member 1)
- IGF1 (insulin like growth factor 1)
- IKBKB (inhibitor of nuclear factor kappa B kinase subunit beta)
- IL4 (interleukin 4)
- ILK (integrin linked kinase)
- INHA (inhibin subunit alpha)
- INHBA (inhibin subunit beta A)
- ITGA6 (integrin subunit alpha 6)
- KCTD20 (potassium channel tetramerization domain containing 20)
- KDM4D (lysine demethylase 4D)
- LDB1 (LIM domain binding 1)
- LDB2 (LIM domain binding 2)
- LYN (LYN proto-oncogene, Src family tyrosine kinase)
- MCM7 (minichromosome maintenance complex component 7)
- NCKAP1L (NCK associated protein 1 like)
- NDUFS4 (NADH:ubiquinone oxidoreductase subunit S4)
- NELL1 (neural EGFL like 1)
- NLRC5 (NLR family CARD domain containing 5)
- NOP53 (NOP53 ribosome biogenesis factor)
- PHIP (PHIP subunit of CUL4-Ring ligase complex)
- PIN1 (peptidylprolyl cis/trans isomerase, NIMA-interacting 1)
- PLXNB2 (plexin B2)
- PPP2CA (protein phosphatase 2 catalytic subunit alpha)
- PRKRIP1 (PRKR interacting protein 1)
- PSEN1 (presenilin 1)
- PTGES3 (prostaglandin E synthase 3)
- PTK2 (protein tyrosine kinase 2)
- RAD17 (RAD17 checkpoint clamp loader component)
- ROCK1 (Rho associated coiled-coil containing protein kinase 1)
- ROPN1 (rhophilin associated tail protein 1)
- ROPN1B (rhophilin associated tail protein 1B)
- ROPN1L (rhophilin associated tail protein 1 like)
- SDCBP (syndecan binding protein)
- SESN2 (sestrin 2)
- SIRT1 (sirtuin 1)
- SIRT2 (sirtuin 2)
- SLAMF8 (SLAM family member 8)
- SOCS1 (suppressor of cytokine signaling 1)
- SRPX2 (sushi repeat containing protein X-linked 2)
- STAT2 (signal transducer and activator of transcription 2)
- TESK1 (testis associated actin remodelling kinase 1)
- THBS1 (thrombospondin 1)
- UXT (ubiquitously expressed prefoldin like chaperone)

Set: regulation of phosphorylation
Any process that modulates the frequency, rate or extent of addition of phosphate groups into a molecule. (Gene Ontology, GO_0042325)
Link: http://amigo.geneontology.org/amigo/term/GO_0042325
